MP_ABNORMAL_SERTOLI_CELL_MORPHOLOGY
Mus musculus, MSigDB 2026.2.Mm, Mammalian Phenotype Ontology

any structural anomaly of the supporting cells of the seminiferous tubule epithelium that create the blood-testes barrier and enable spermatogenesis

Exact source: MP:0002784

Members (77):
Abca1, Abhd5, Acvr2a, Adgrg1, Adra1b, Agpat3, Alk, Amhr2, Amph, Ar, Arsa, Aspm, Bcl2l2, Brip1, Bsg, Cdk4, Cetn1, Clcn2, Cnot7, Ddr2, Dhh, Dmrt1, Dmrtc2, Dnaja1, Elmo1,
Fads2, Fancb, Fancl, Fndc3a, Foxa3, Fshb, Fshr, Galnt3, Gata4, Gba2, Ggnbp2, H3f4, Hmga1, Hmgb2, Hoxa10, Hsd17b3, Ift56, Inpp5b, Katnal1, Kcnj6, Kctd13, Kit, Klhl10, Knstrn, Kpna6,
Mad2l2, Map7, Mex3b, Mybl1, Ncoa2, Npepps, Nr0b1, Nr1h2, Orai1, Plekha5, Rad23b, Rxrb, Safb2, Serpina5, Six5, Slc4a2, Sox3, Sox8, Spag16, Stk35, Tex14, Tsc22d3, Wfdc15a, Wfs1, Xkr8,
Ythdf2, Zpbp
